Transcription factor: Ctcf (CCCTC-binding factor) (part 6 of 9)
Species: Mus musculus
Database: UniBind robust binding sites
Method: ChIP-seq peaks with a well-placed motif match, within 1000 bases of a transcription start site; from most of the collection's experiments

Genes with a site, most supported first, continued:
Cyp2t4, Coq8b, Pld3, 2310022A10Rik, Map4k1, Eif3k, Yif1b, Zfp420, E130208F15Rik, Hspb6, Mir9769, Scn1b, Wtip, Gm12774, Lsm14a, ENSMUSG00000108732, Ccne1, Gm45134, ENSMUSG00000109491, Pnkp, Kash5, ENSMUSG00000110357, Cyth2, Gm45444, Syngr4,
Tmem143, Gtf2h1, Hps5, Tsg101, Nav2, Ano5, Tubgcp5, Cyfip1, Nipa2, ENSMUSG00000087178, Herc2, Gm34121, Tjp1, Chaserr, Polg, ENSMUSG00000108599, Furin, Blm, Iqgap1, Sh3gl3, Gm45089, Adamtsl3, Ccdc90b, Arrb1, Xrra1,
Spcs2, Gm37716, Ucp2, Mrpl48, Rab6a, Nup98, Trim68, Zbed5-ps, ENSMUSG00000085945, Pde3b, 4933406I18Rik, 1110004F10Rik, ENSMUSG00000087621, Mettl9, ENSMUSG00000053358, Gga2, Tnrc6a, Zkscan2, Nsmce1, Sbk1, Apobr, Taok2, Kctd13, Kif22, Sephs2,
Gm44729, Zfp629, Mcmbp, Ate1, 2310057M21Rik, Lhpp, Inpp5a, Fuom, Mtg1, Ptdss2, Rplp2, Polr2l, Ifitm10, Pex11g, Timm44, Myo16, Agpat5, Polb, Ikbkb, Unc5d, Leprotl1, ENSMUSG00000054247, Tnks, Trmt9b, Fat1,
ENSMUSG00000110409, Cyp4v3, Ufsp2, Cfap96, Helt, Acsl1, Casp3, Primpol, Enpp6, ENSMUSG00000110480, ENSMUSG00000100706, Vegfc, Sap30, Palld, Zfp866, ENSMUSG00000110052, Ell, Mast3, Map1s, Gm10654, Abhd8, Ano8, Zfp709, Or2z9, Eps15l1,
Gm45779, Calr3, 1700030K09Rik, Med26, Tom1, Gm45822, Scoc, Mir8111, Man2b1, Lpcat2, ENSMUSG00000109669, Gm30606, Arl2bp, Dok4, Cdh11, Bean1, Gm24629, Elmo3, Gm38384, Enkd1, 4933405L10Rik, Pskh1, Dus2, Smpd3, Sntb2,
Cog8, Nip7, Ap1g1, Vac14, Mtss2, Cog4, Sf3b3, Gabarapl2, Kars1, Terf2ip, Gcsh, Cmip, Klhl36, Foxf1, Jph3, Klhdc4, Vps9d1, Zfp276, Spire2, Tcf25, Kcnk1, Zfp1006, Alkbh8, Tmem123, Arhgap42,
Amotl1, Dnmt1, Mrpl4, Atg4d, Kri1, Kank2, Rab3d, Rgl3, Elof1, Bmper, Igsf9b, ENSMUSG00000111673, Ets1, Ccdc15, ENSMUSG00000097205, Gm48565, Gm18586, Ubash3b, ENSMUSG00000096114, A030010E16Rik, Mcam, ENSMUSG00000097617, Cxcr5, Rexo2, Gm5617,
Rbm7, Nnmt, Ttc12, Ireb2, Psma4, AY074887, 1700041C23Rik, Stoml1, Adpgk, Gm22099, Map2k5, Clpx, Rbpms2, Herc1, Usp3, Rab8b, Bnip2, Fam81a, Gm6018, ENSMUSG00000098915, Nr1h2-ps, Atosa, ENSMUSG00000111348, Mapk6, 4933433G15Rik,
Tmod3, Scg3, 5730403I07Rik, Elovl5, Cgas, Cd109, Myo6, Rwdd2a, Pgm3, Snap91, Snx14, Snhg5, Gm47403, Tbc1d2b, Gm15493, Plod2, B430319G15Rik, Xrn1, ENSMUSG00000097777, Rnf7, Prr23a1, Pik3cb, Cep70, Gm38327, ENSMUSG00000096166,
ENSMUSG00000057710, Ky, Tmem108, Dnajc13, Gm37563, Grm2, 6430571L13Rik, Tmem115, ENSMUSG00000102300, Camkv, Gm37974, Wdr6, Nbeal2, Myd88, Wdr48, Gm2449, Sec22c, Ss18l2, 9530059O14Rik, Zfp660, 1110059G10Rik, Kif15, Bcor, Atp6ap2, Mpc1l,
1810030O07Rik, AA414768, Ddx3x, Kdm6a, Cdk16, Usp11, Il13ra1, Rhox10, Tmem255a, Zfp280c, Slc25a14, ENSMUSG00000082083, Emd, ENSMUSG00000015290, Fam3a, Prkx, Tab3, Pdk3, Gm14813, Pin4, Gm6206, Tsix, Abcb7, ENSMUSG00000081171, ENSMUSG00000080922,
Htr2c, Fgd1, Fam120c, Phka2, Gm15726, Gm20830, Gm38209, Gm29226, Gm29146, Sntg1, Mybl1, Sgk3, Tcf24, ENSMUSG00000104025, Terf1, Efhc1, Rims1, ENSMUSG00000102766, Phf3, Smim39, Kansl3, Tex30, Ercc5, Nabp1, Mfsd6,
Mob4, Plcl1, ENSMUSG00000101129, Raph1, Pard3b, Eef1b2, Ndufs1, Kansl1l, Atic, Igfbp2, Aamp, Gm37931, Gm15181, Rnf228, Cul3, Psmd1, Ptma, Gm28342, Gm28199, Lrrfip1, Hes6, Ift54, Stk25, Gm28536, Vps4b,
Rnu4atac, ENSMUSG00000107722, En1, Nckap5, Ubxn4, ENSMUSG00000086706, Gm25549, Pm20d1, Rab29, Tmem183a, Ppp1r12b, Ube2t, Arl8a, Phlda3, Gm26781, Camsap2, Lhx9, Dennd1b, Kcnt2, Glrx2, Rgs2, 1700025G04Rik, Tsen15, Stx6, Cep350,
ENSMUSG00000102833, Pogk, Tmco1, Olfml2b, B4galt3, Usp21, Usf1, Kcnj10, Akt3, Cox20, ENSMUSG00000086350, Itpkb, ENSMUSG00000055676, Lin9, H3f3aos, Ephx1, Gm8146, Gm5533, Mark1, ENSMUSG00000097845, Rmnd1, Dcph1, Ipcef1, B430219N15Rik, Adgb,
Grm1, Shprh, Stx11, Heca, Olig3, Ahi1, Myb, Hbs1l, Eya4, Rps12, Gm23130, Enpp3, Akap7, Gm47830, Gm48084, Gm8793, Slc60a2b, ENSMUSG00000097890, Ppil6, Snx3, Sec63, Qrsl1, Rtn4ip1, Lrrc20, Atoh7,
Jmjd1c, Egr2, ENSMUSG00000112558, Gm20609, ENSMUSG00000112126, Gm24984, Rab36, Bcr, Gm5134, Hacl2, Shc2, Gm47163, Plppr3, Abca7, Dot1l, Lingo3, Pias4, ENSMUSG00000090230, Nfyb, Sycp3, Gm47344, Alx1, Gm25376, Acss3, Gm26495,
Kcnmb4os1, Helb, Msrb3, Tbk1, Gm30539, Agap2, Os9, F420014N23Rik, Lrp1, Ikzf4, Rab5b, Gdf11, Or6c214, Gm31793, Eif4enif1, Drg1, Rnf185, 8430429K09Rik, Tug1, Gm24013, Emid1, Nudcd3, A730071L15Rik, Ddx56, Zmiz2,
Ppia, Gm24000, Hus1, Vwc2, Ikzf1, ENSMUSG00000085652, Sec61g, 8430419K02Rik, Peli1, Ehbp1, Cct4, Dema1, Efemp1, Gm12094, Acyp2, Rhbdf1, Mpg, Ranbp17, Slit3, C1qtnf2, Ebf1, Trim7, Cdk2ap1rt, Trappc2b, Tcf7,
Hspa4, Anxa6, Larp1, Cnot8, Gm12256, ENSMUSG00000072902, Obscn, Wnt3a, Gm12262, Mprip, Kcnj12, Rps13-ps5, Aldh3a2, Mapk7, Prpsap2, Pigl, Cenpv, Shisa6, ENSMUSG00000084567, Myh10, Ndel1, Arhgef15, Ctc1, ENSMUSG00000072809, Cntrob,
Trappc1, Shbg, Tmem256, Acap1, Eif5a, Ctdnep1, Elp5, ENSMUSG00000105100, Pfn1, Zzef1, Cyb5d2, ENSMUSG00000093164, Tsr1, ENSMUSG00000085088, Bhlha9, Wsb1, Zfp207, C030013C21Rik, Heatr9, Tada2a, Aatf, Lhx1, Lhx1os, Ca4, ENSMUSG00000088136,
Ppm1d, ENSMUSG00000088230, Hsf5, Gm11510, Wfikkn2, Gm11513, Pdk2, Dlx3, Spop, Gngt2, Hoxb6, Hoxb3, Pnpo, Sp6, Osbpl7, Gm11574, Tbkbp1, Gpr179, Socs7, Cisd3, ENSMUSG00000098813, Pgap3, ENSMUSG00000089223, Ikzf3, Top2a,
Ccr7, ENSMUSG00000099193, Atp6v0a1, Coa3, Cntd1, Adam11, Plekhm1, Wnt9b, Arf2, Cdc27, Myl4, Kcnh6, Prr29, Cacng5, Cep112, Ttyh2, Gprc5c, Cdr2l, Jpt1, Gga3, Mrps7, Itgb4, Evpl, Qrich2, Mfsd11,
Sec14l1, Pgs1, Dnah17, Engase, Sgsh, Slc26a11, Gm11762, Rptor, Aatk, ENSMUSG00000043993, Nploc4, Slc16a3, ENSMUSG00000086835, Efr3b, Sf3b6, Pum2, Gm22748, Cpsf3, ENSMUSG00000062352, Gm47441, Trappc12, Alkal2, Gm47357, G2e3, Mettl28,
Srp54a, Klhl28, Togaram1, Gm47869, Klhdc1, Arid4a, 3110056K07Rik, Lrrc9, Six1, Prkch, Hif1a, Rab15, Pigh, Gm23817, Gm5435, Mideas, Eif2b2, Ttll5, Erg28, Tmem63c, ENSMUSG00000113196, Gm10433, Gm48296, Trip11, ENSMUSG00000093579,
Lyset, Moap1, Prima1, Gm29508, ENSMUSG00000091573, Wars1, ENSMUSG00000113361, Hsp90aa1, Exoc3l4, Ckb, Ighv13-1, Ncapg2, D430020J02Rik, ENSMUSG00000099907, Asb13, ENSMUSG00000077971, H1f5, H3c1, Mboat1, Gm48161, Uqcrfs1, Gm48746, ENSMUSG00000114708, Nrn1, ENSMUSG00000103789,
Bloc1s5, Gm47400, ENSMUSG00000114491, Phactr1, ENSMUSG00000113492, Zfp169, ENSMUSG00000053181, Gm37238, Phf2, ENSMUSG00000086889, Ninj1, S1pr3, Cks2, Syk, Grk6, Fam193b, Hnrnpa0, Golm1, ENSMUSG00000110393, Ptdss1, Mterf3, Rsl1, ENSMUSG00000051805, Srd5a1, Nsun2,
Irx1, Cep72, Arrdc3, ENSMUSG00000089827, Lysmd3, Cetn3, ENSMUSG00000097793, Zfyve16, Thbs4, Otp, Aggf1, Tmem171, Zfp366, ENSMUSG00000103545, Marveld2, Erbin, Rgs7bp, Ndufs4, Gm10734, Gm26349, Zbtb35, Rarb, Gm48162, Ube2e2, Rtraf,
Ppp3cb, 1810062O18Rik, Plau, Vcl, Vdac2, Dlg5, Actr8, Gm47570, Dcp1a, Nisch, Hacl1, Btd, Gm49387, Ankrd28, ENSMUSG00000088487, Drgx, Wapl, ENSMUSG00000115007, Txndc16, Gpr137c, Ero1a, ENSMUSG00000115410, Gm10371, Gm49132, 4930572G02Rik,
ENSMUSG00000115827, Arhgef40, Hnrnpc, Trav8-1, Rem2, Cirop, Carmil3, Ipo4, Rnf17, ENSMUSG00000115627, Ebpl, Trim13, ENSMUSG00000102151, Dleu7, Zfp395, Gm48449, Elp3, Nefm, Fhip2b, Xpo7, Sucla2, Dnajc15, ENSMUSG00000094585, Gpc5, Gdnf,
Sub1, Mtmr12, Drosha, 6030458C11Rik, Otulinl, Gm32618, Rpl30, ENSMUSG00000115685, Gm34529, Fzd6, ENSMUSG00000097875, Rims2, Taf2, 9130401M01Rik, Gm36677, Ccn4, Lynx1, Smpd5, Oplah, Gpaa1, Hsf1, Bop1, Zftraf1, Zfp7, Gm49527,
Gm35933, Myh9, Cacng2, ENSMUSG00000092375, Lgals1, ENSMUSG00000116287, Dmc1, Sun2, Gm16576, Mir7213, Mchr1, Rbx1, Mei1, 5031439G07Rik, Atxn10, Celsr1, Mapk12, Alg10, Mir7648, Ano6, ENSMUSG00000097643, Senp1, ENSMUSG00000097150, Kmt2d, Tuba1b,
ENSMUSG00000116223, Tuba1c, Gm49485, Aqp5, Racgap1, Pou6f1, Gm49492, Itgb7, Pfdn5, Tarbp2, Zfp263, Zfp174, Cdip1, Mgrn1, Gspt1, Mir1945, Ntan1, ENSMUSG00000099314, Ube2v2, Ppil2, 2610318N02Rik, Mir301b, Snap29, Crkl, Gm49588,
ENSMUSG00000116808, Camk2n2, Gm6557, Gm5962, Senp2, Eif4a2, Mb21d2, Snx4, Itgb5, Umps, Gm15829, Hacd2, ENSMUSG00000116840, Hspbap1, Gm49728, Gm23080, ENSMUSG00000094639, Stxbp5l, Gsk3b, 4932412D23Rik, Gm49735, Cip2a, Dzip3, Ift57, ENSMUSG00000022639,
Robo2, Gm26153, Bach1, Tmem50b, Mrps6, Slc5a3, Gm49711, Cbr1, Kcnj6, Prdm15, Tulp4, Dynlt1b, Dynlt1f, Ezr, Tagap1, Qki, Gm49926, Thbs2, Lnpep, Zfp53, ENSMUSG00000085185, Ntn3, Tedc2, Syngr3, Mrps34,
Eme2, Cramp1, Lmf1, Gng13, Jmjd8, Gm16278, Cuta, ENSMUSG00000082741, ENSMUSG00000117575, Cmtr1, ENSMUSG00000086534, ENSMUSG00000118119, Glp1r, ENSMUSG00000117818, ENSMUSG00000084600, Gm50046, Slc39a7, Rxrb, Gm20427, H2-Eb1, ENSMUSG00000092415, H2-Q2, ENSMUSG00000092374, Trim10, ENSMUSG00000092339,
Or11a4, Gm18522, Enpp5, Drc5, Cnpy3, Tbcc, Gm25201, Zfp119b, Chaf1a, Hdgfl2, Tnfaip8l1, Mir7b, A230051N06Rik, Tubb4a, Nudt12, Arhgap28, Gm16519, Lclat1, E330032C10Rik, Gm4948, Spast, Galm, Haao, Ppm1b, 1110020A21Rik,
Epas1, Epcam, Kcnk12, Rpl36-ps4, Mettl4, 2700099C18Rik, Mtpap, Zfp438, Mkx, Gm50032, Rbbp8, Gm50069, Cables1, Mir1901, ENSMUSG00000097440, Gm25289, Impact, Taf4b, Fhod3, ENSMUSG00000054745, Map3k2, Gypc, Ndufa2, Ik, Zmat2,
Pcdhac2, Pcdhgb1, Pcdhgb2, Gm26672, Pcdhga11, Gpr151, ENSMUSG00000046487, Fem1c, Sncaip, Gm19519, Fbn2, Adamts19, Camk2a, Grpel2, 1500015A07Rik, Onecut2, Zfp532, ENSMUSG00000117992, Gm50115, B430212C06Rik, Afg3l2, Spire1, ENSMUSG00000080635, Rpl17, Ctif,
ENSMUSG00000118004, Hdhd2, Naa12, Txnl4a, Ctdp1, Gm50209, Gm10524, Dipk1c, ENSMUSG00000089760, 1810055G02Rik, Gm36608, Unc93b1, Acy3, Coro1b, Ppp1ca, Mir6985, Ssh3, Sptbn2, LOC132660285, Rab1b, Drap1, AI837181, Map3k11, Pcnx3, ENSMUSG00000098986,
Tigd3, Sf1, ENSMUSG00000079467, Pygm, Dnajc4, Mark2, Rtn3, Stx5a, Ttc9c, Ints5, Eef1g, Ahnak, ENSMUSG00000118330, Rfk, Rorb, 2410080I02Rik, Cdc37l1, Gm50380, Uhrf2, A330032B11Rik, Cyp26a1, Ffar4, Tbc1d12, Golga7b, Psd,
Trim8, Calhm2, Calhm3, Slk, Gsto1, Ccdc186, ENSMUSG00000043623, Fam204a, Prdx3, Meig1, Sephs1, Proser2, Ankrd16, Rsu1, Gm13270, ENSMUSG00000082520, Commd3, Ptf1a, Ptf1aos, Gm13422, Ehmt1, Zmynd19, Rnf208, Ndor1, Tmem203,
Grin1os, Grin1, Dpp7, Uap1l1, C8g, Pierce1, Ddx31, Gtf3c4, Barhl1, Urm1, ENSMUSG00000039798, Nup188, Dolk, ENSMUSG00000105537, Prdm12, Plpp7, ENSMUSG00000094251, Ak1, Niban2, Gm13523, Lrsam1, Rpl12, Lmx1b, ENSMUSG00000087635, ENSMUSG00000106994,
Gm13438, Pdcl, Zbtb26, Mir5128, Nr5a1, Zeb2os, Kif5c, ENSMUSG00000085357, Gpd2, ENSMUSG00000054181, Pla2r1, Gm13566, Cybrd1, Gm52948, Zdhhc5, Slc43a1, Cnot12, Spi1, Acp2, ENSMUSG00000086206, Lrp4, Large2, 4631405J19Rik, Gm13889, Abtb2,
D430041D05Rik, ENSMUSG00000099166, ENSMUSG00000099243, Ryr3, Gjd2, Gjd2os, Cdin1, Gm13977, Gm14137, Ltk, Tmem87a, Ganc, Snap23, Mapda, Lcmt2, Spata5l1, Secisbp2l, Gabpb1, ENSMUSG00000098024, Ciao1, Mal, Ttl, ENSMUSG00000087151, Polr1b, Nop56,
Slc23a2, Gm14051, Prokr2, Mcm8, Trmt6, Gm5535, ENSMUSG00000081450, ENSMUSG00000001768, Napb, Syndig1, Rbck1, Kif3b, Pxmp4, Eif2s2, Trp53inp2, Gss, ENSMUSG00000085010, Edem2, Mmp24os1, Gm14231, Zhx3, ENSMUSG00000082514, Oser1, Sdc4, Pigt,
Trp53rka, Gm11461, Stau1, Znfx1, Zfas1, ENSMUSG00000098430, Dpm1, ENSMUSG00000093752, Dok5, Rbm38, Chrna4, Dnajc5, Gm16685, Impa1, Hltf, Gm29137, Nlgn1, Mfn1, Exosc9, Fgf2, Gm5148, Plk4, Naa15, Gm20750, Mir8120,
Gucy1b1, Glt28d2, Gm37240, ENSMUSG00000106508, Gm3764, Gm38392, 1500004A13Rik, Gm22935, Gm53012, Ints3, Gm26361, Ca14, Ankrd34a, Acp6, Tbx15, Gdap2, Wdr3, Mov10, Gm43329, Dram2, Cept1, Strip1, ENSMUSG00000078604, Ampd2, Gm12500,
Psma5, ENSMUSG00000085102, Sort1, Gm12523, Gm12525, Tmem167b, Ptbp2, Alg14, Mettl14, Tram1l1, Pitx2, Casp6, Mcub, Gm42998, Mir1956, Rap1gds1, Bcl10, ENSMUSG00000048652, Ttll7, Gm43573, Adgrl2, ENSMUSG00000106515, Nexn, Zranb2, ENSMUSG00000105834,
Ankrd13c, Gm43486, Plag1, Chchd7, Sdcbp, Coq3, Klhl32, Fut9, Cfap206, Zfp292, Tmem215, Aqp7, Ube2r2, Arid3c, Fancg, Tpm2, Npr2, Fam221b, Tmem8b, Zcchc7, Grhpr, Igfbpl1, Tmod1, Tbc1d2, Tex10,
Cavin4, Baat, Rnf20, Lexis1, Slc44a1, Ptpn3, Svep1, Kif12, Whrn, Pappa, Frmd3, Kdm4c, ENSMUSG00000085482, Nfib, Zdhhc21, Gm11414, Sh3gl2, Gm13276, ENSMUSG00000081876, Plaa, Foxd3, Sgip1, Slc35d1, Plpp3, Ttc4,
9630013D21Rik, Bend5, Rad54l, Eif2b3, Ybx1, Cap1, Ppie, Fhl3, Gm12915, Epha10, Grik3, Oscp1, Thrap3, Map7d1, Zmym4, Nhsl3, Kpna6, Oprd1, Gm12999, Hmgn2, Dhdds, Paqr7, Lypla2, Hnrnpr, ENSMUSG00000078519,
Mul1, Nbl1, Igsf21, Mfap2, Clcnka, Fblim1, Ddi2, Gm13168, ENSMUSG00000081179, Ubiad1, Zbtb48, Tnfrsf25, Kcnab2, Ajap1, Cdk11b, Gm16023, Zfp804b, Fam185a, Ccdc146, Pus7, Hycc1, Gm5575, 1500035N22Rik, ENSMUSG00000090671, 9530036O11Rik,
Dnajb6, ENSMUSG00000053121, Mapre3, ENSMUSG00000106229, Abhd1, ENSMUSG00000101678, Gtf3c2, Fndc4, ENSMUSG00000107142, Tmem129, Tacc3, ENSMUSG00000106896, Nsd2, Lrpap1, ENSMUSG00000103608, Ablim2, Zbtb49, Lyar, Slc2a9, Wdr1, Tapt1, Gm42984, Ncapg, 1600023N17Rik, Pi4k2b,
Sel1l3, 4933402J10Rik, Gm43323, Shisa3, ENSMUSG00000106947, Gm23605, Commd8, Atp10d, Slc10a4-ps, Gm43717, Ociad1, Scfd2, Chic2, Gm42665, Dck, ENSMUSG00000107261, Naaa, 2010109A12Rik, Ccni, Cnot6l, Plac8, Barhl2, Btbd8, Gfi1, Golga3,
ENSMUSG00000086247, P2rx2, Gm42778, E130006D01Rik, Crybb1, Gm43759, Ficd, Ung, Git2, Gm14507, Taok3, Fbxw8, Plbd2, Atxn2, Hvcn1, 4932422M17Rik, Psmd9, Gm43777, Gm42839, Gm42953, Slc15a4, Sfswap, ENSMUSG00000104873, Gtf2ird2, Tmem120a,
Rasa4, Vgf, Srrt, Ephb4, Gnb2, Actl6b, Mospd3, ENSMUSG00000029720, Fbxo24, Lrch4, Irs3, Agfg2, Mafk, Gm42423, Brat1, Daglb, Arpc1b, Usp12, Flt3, Gm26597, Tex26, ENSMUSG00000106738, Sgce, Peg10, Phf14,
Tmem168, Lsm8, ENSMUSG00000106874, Ing3, Calu, Irf5, Tnpo3, Strip2, Ube2h, 1700095J07Rik, Lncpint, Lrguk, Akr1b1, Mtpn, Kdm7a, Gm49041, Mkrn1, Gm10244, Zfp862-ps, C530044C16Rik, Hoxaas2, Hoxa7, Tax1bp1, Gm43966, Prr15,
Prdm5, ENSMUSG00000085689, Gm44052, Lrrtm1, Rtkn, Nat8f7, Gm44089, Mxd1, Gfpt1, Gm44417, Rpn1, Sec61a1, Gm44430, Zxdc, Slc6a6, ENSMUSG00000108574, Slc25a26, Oxtr, Cpne9, Cidec, Il17re, Timp4, ENSMUSG00000092625, Ret, Zfp248,
Wnk1, Gm44074, Usp18, Gapdh, Kcna6, Fgf6, Ccnd2, Gm43634, Fkbp4, Gm10069, Gm6728, Gm44131, Art4, Rassf8, ENSMUSG00000085658, Tmtc1, Gm43913, 9430041J12Rik, Tnni3, Tmem238, Isoc2a, Gm36371, ENSMUSG00000109984, Gm45510, Npas1,
Calm3, Pnma8b, Mypop, ENSMUSG00000074355, Six5, ENSMUSG00000089636, Gm45114, Zfp94, Zfp428, Phldb3, Lypd3, Gm44970, Mir3101, Zfp974, Zfp780b, Rps16, Gm44710, Lrfn1, Actn4, Gm26920, Kirrel2, Tmem147, Tmem147os, Dmkn, ENSMUSG00000097750,
Nudt19, ENSMUSG00000097509, Uri1, Pop4, Gm28453, ENSMUSG00000074903, Gm44539, Gm45669, Snord32a, ENSMUSG00000065628, Snord34, Mir5121, Bcat2, Sphk2, Rpl18, Sergef, Atp10a, ENSMUSG00000077191, Fan1, Mef2a, Pgpep1l, Mir9-3hg, Mir9-3, Gm45168, Arpin,
Btbd1, Hdgfl3, Efl1, Saxo2, Arnt2, Ctxnd1, Hikeshi, Gm45120, Tmem126a, Gm44907, Omp, Rnf169, Kcne3, Stard10, Chrna10, Or52a24, Or51ai2, ENSMUSG00000109676, Fhip1b, Gm45885, Rrp8, Ilk, ENSMUSG00000109107, Sbf2, Rras2,
Uqcrc2, Gm45112, Plk1, ENSMUSG00000086942, Hs3st4, Katnip, Gtf3c1, 1700123J17Rik, Rabep2, Gm57854, Cdipt, Cdiptos, Spn, Zfp768, Zfp668, Pycard, Gm45205, Trim72, ENSMUSG00000087530, Gm43580, Htra1, Ctbp2, 1700120G07Rik, Ebf3, Mir7062,
Zfp941, Rassf7, Irf7, Taldo1, Cracr2b, Tssc4, Gm44732, Slc67a1, Nap1l4, Mcoln1, Arglu1, Mir7654, Ing1, Tdrp, Gm37844, Angpt2, Vdac3, Adam9, Tm2d2, Gm45647, Adgra2, Eif4ebp1, Mak16, Gtf2e2, ENSMUSG00000049476,
Micu3, Mir7666, 1700061N14Rik, BC030500, Nek1, Tll1, Gm20422, Lpar2, Armc6, Sugp2, Tmem59l, Rab3a, Mpv17l2, Tmem221, Jak3, Smim7, Large1, Isx, Pou4f2, Frem3, Usp38, Elmod2, Clgn, Gm26887, Dand5,
Wdr83, Wdr83os, Gm10637, Mmp2, Nlrc5, ENSMUSG00000097194, Ciapin1, Coq9, Cfap20, Tk2, Pdp2, Ces2e, Cbfb, Pard6a, Acd, Gm45752, Txnl4b, Dhx38, Phlpp2, Gm17344, Pdpr, Adamts18, Gan, Mlycd, 1700016A09Rik,
ENSMUSG00000077421, Gm45842, Galnt2, Sprtn, Coa6, Tarbp1, Irf2bp2, Nrp1, Mir1903, Birc2, Cfap300, Fam76b, Endod1, Cwc15, Kdm4d, Vstm5, Cep295, Chordc1, Mbd3l2, Fbxl12os, Gm48069, Gm23008, S1pr2, Gm26592, Keap1,
Dnm2, Epor, Ncapd3, St14, Kcnj5, Gm37758, ENSMUSG00000088056, Gm16095, Hspa8, Arhgef12, Thy1, Abcg4, Hmbs, Hyou1, ENSMUSG00000111088, Scn4b, Bace1, Il18, Rdx, Tnfaip8l3, Dmxl2, Idh3a, Ubl7, Sema7a, Stra6,
Larp6, ENSMUSG00000111193, Anp32a, Dis3l, Zfp609, Snx22, Snx1, Vps13c, Myo1e, ENSMUSG00000097211, Myo5c, Ddx43, ENSMUSG00000090724, ENSMUSG00000087052, Elovl4, ENSMUSG00000103710, Gm28231, Ctsh, Paqr9, ENSMUSG00000102097, Zbtb38, Prr23a3, Esyt3, 1600029I14Rik, Pccb,
Msl2, Aste1, Nek11, Mir135a-1, Alas1, Gm33564, Gpr62, Rad54l2, Gnai2, Traip, Gm38134, Rnf123, Qrich1, ENSMUSG00000095798, Prkar2a, ENSMUSG00000025646, Cspg5, Pth1r, Prss44, 4930520O04Rik, Slc22a14, Gorasp1, Ttc21a, Gm47063, Gm34425,
Tcaim, Lars2, Gm26618, Gm6787, Maoa, Slc9a7, Dock11, Gm4987, Gpc3, Ints6l, Fmr1, ENSMUSG00000098736, Mamld1, L1cam, Gk, Pola1, ENSMUSG00000084142, Dmrtc1a, Fam236e, ENSMUSG00000081004, Atrx, Taf9b, Cenpi, Gla, Hnrnph2,
Zcchc18, Slc25a53, Rnf128, Ammecr1, Iqsec2, Pdha1, Gm28444, Mrpl15, Tcea1, Npbwr1, Pcmtd1, Vcpip1, Gm39590, Prex2, ENSMUSG00000054493, Sbspon, Ube2w, Gm38342, Tmem70, Jph1, Gm4849, Mcm3, Smap1, Rab23, Gm26788,
Mir5103, ENSMUSG00000102336, Uggt1, Cox5b, ENSMUSG00000089767, ENSMUSG00000104365, Lonrf2, Rpl31, Rnf149, ENSMUSG00000102985, Il1r1, Slc9a2, Slc67a2, ENSMUSG00000097063, AI597479, Gm8304, Wdr75, Slc40a1, Slc39a10, Inpp1, Hibch, Sf3b1, Sgo2a, Clk1, Mpp4,
ENSMUSG00000103821, Sumo1, Gm38125, Abi2, Ino80dos, ENSMUSG00000098850, Acadl, Lancl1, Ikzf2, Vwc2l, Igfbp5, ENSMUSG00000093155, Rnf25, Stk36, Cyp27a1, Wnt6, Ihh, Zfand2b, Abcb6, Ankzf1, Atg9a, Des, Gm15179, Gm15183, Wdfy1,
Pid1, Gm16028, Dis3l2, ENSMUSG00000101625, Akp3, Chrng, Eif4e2, Ngef, Usp40, Dnajb3, Gm29538, Gbx2, LOC102637806, Cops8, Mlph, Ndufa10, Capn10, Farp2, St8sia4, Kdsr, ENSMUSG00000083613, Tsn, Ralb, Sctr, Tmem37,
Dpp10, ENSMUSG00000101015, Pfkfb2, Gm29427, Mapkapk2, ENSMUSG00000102055, Ikbke, Nuak2, Btg2, Gm26783, Timm17a, Lad1, Tnnt2, Pkp1, ENSMUSG00000103594, Platr23, 2310009B15Rik, Gm37045, ENSMUSG00000085867, Colgalt2, Cacna1e, Ier5, Lhx4, Tdrd5, ENSMUSG00000103705,
Gm38043, Astn1, Rabgap1l, Zbtb37, Gas5, Gm26224, Cenpl, Dars2, Prdx6, Gm31925, Mettl13, Mettl18, Firrm, Ccdc181, Rcsd1, Creg1, Tada1, ENSMUSG00000088246, Uhmk1, 4930500M09Rik, Gm6345, Ufc1, Igsf8, Cadm3, Opn3,
Chml, Exo1, Sdccag8, Parp1, Sde2, Pycr2, Disp1, Mtarc1, Mtarc2, Rab3gap2, Iars2, Gm37785, Eprs1, ENSMUSG00000097261, Slc30a10, Gm2061, Kctd3, Kcnk2, ENSMUSG00000104507, Cenpf, Rps6kc1, D730003I15Rik, Syt14, Irf6, Gm32250,
Cd46, Gm25694, Plagl1, ENSMUSG00000098635, Ltv1, Fuca2, Aig1, B230364G03Rik, Slc35d3, Tbpl1, LOC139637970, Enpp1, Arhgap18, Mtcl3, ENSMUSG00000056316, Trmt11, Clvs2, Gm15939, Hs3st5, Lama4, Gm47598, Gm18986, Zbtb24, Nr2e1, Cd24a,
Atg5, Hace1, ENSMUSG00000112766, Gopc, Gm47580, Hsf2, 4930467K11Rik, Serinc1, Duxf4, Gm23058, Ranbp2, ENSMUSG00000091941, Psap, Pald1, Gm47594, Sar1a, ENSMUSG00000112581, Col13a1, Tspan15, Ddx50, Slc25a16, Lrrtm3, Zfp365, Tmem26, A930033H14Rik,
ENSMUSG00000112566, Bicc1, Lrrc75b, Ggt1, Cabin1, Chchd10, Zfp280b, Col18a1, Itgb2, Lrrc3, ENSMUSG00000112662, Pwp2, Gm56820, Mir6907, C2cd4c, Rnf126, Med16, ENSMUSG00000095023, Cirbp, Ndufs7, Jsrp1, Lmnb2, Thop1, Eef2, Dapk3,
ENSMUSG00000053603, Zfr2, Apba3, Mrpl54, Cactin, Dohh, Gna15, Sirt6, AU041133, ENSMUSG00000112110, Tdg, Gm38560, Tcp11l2, Prdm4, Gm16270, Gm16280, Dram1, Gas2l3, Slc17a8, Scyl2, 1500026H17Rik, Elk3, ENSMUSG00000065296, Cep83, Cep83os,
Cradd, Gm47599, Mrpl42, Lin7a, Kcnc2, Atxn7l3b, ENSMUSG00000097185, ENSMUSG00000096208, Rab21, ENSMUSG00000112301, Tmem19, Slc35e3, Gm48115, ENSMUSG00000086522, ENSMUSG00000092841, D930020B18Rik, Rxylt1, Avpr1a, Mbd6, ENSMUSG00000092593, Nxph4, Gm15905, Apon, Coq10a, Pa2g4,
Gm26876, Cdk2, Or6c3b, Gm18755, ENSMUSG00000081208, Castor1, Mtmr3, Ewsr1, Rhbdd3, Ykt6, Tbrg4, Gm11992, Sun3, Gm12001, ENSMUSG00000083859, C1d, Meis1, Gm12037, Otx1, Zrsr1, ENSMUSG00000085665, Gm24398, Usp34, Sanbr, Rps27a,
Clhc1, ENSMUSG00000083990, Bod1, Npm1, Tlx3, Pank3, Pwwp2a, Ttc1, Rnf145, Clint1, Adam19, Ifi47, ENSMUSG00000082116, Cnot6, Gfpt2, Zfp354c, Zfp354a, Clk4, Msantd5l, Ube2b, Gm12204, Ppp2ca, ENSMUSG00000093006, Skp1, Sowaha,
ENSMUSG00000054450, Slc22a21, P4ha2, Cdc42se2, Slc36a3os, Hand1, Lypd9, H2bc27, Mrpl55, 2610507I01Rik, Zfp867, Med9, Med9os, Srebf1, Tom1l2, Drc3, Alkbh5, Smcr8, Natd1, Tnfrsf13b, ENSMUSG00000083212, Ubb, ENSMUSG00000087120, Tvp23b, Cox10,
ENSMUSG00000087497, Elac2, Dnah9, Gm12296, Gas7, Stx8, Cfap52, ENSMUSG00000088910, Rangrf, Kcnab3, Rnf227, Efnb3, Sat2, Plscr3, Pitpnm3, Txndc17, 4933427D14Rik, Gm57849, Spns3, Ube2g1, Or3a1d, Mettl16, Srr, Smg6, Gm22733,
Rpa1, Smyd4, Serpinf1, Prpf8, Liat1, Glod4, Mrm3, Trarg1, Ankrd13b, Trp53i13, Phf12, Spag5, Slc46a1, Sebox, Ift20, Tnfaip1, Nos2, Rab11fip4, Lig3, Gm11423, Fndc8, Slfn5, Heatr6, Bcas3, 2610027K06Rik,
Ints2, Tubd1, Rps6kb1, Dhx40, Ypel2, Dgke, Kif2b, Cacna1g, Mrpl27, Eme1, Xylt2, Gm11542, Fam117a, Gm11521, Zfp652, Zfp652os, Abi3, ENSMUSG00000085578, 4833417C18Rik, Skap1, ENSMUSG00000075586, Cbx1, Mrpl10, Lrrc46, Npepps,
Gm11592, Psmb3, Pip4k2b, Mir8102, Plxdc1, Ppp1r1b, Ormdl3, Cdc6, Krt40, Krt17, ENSMUSG00000086163, ENSMUSG00000087265, Nt5c3b, Cavin1, Mlx, Aoc3, Ifi35, ENSMUSG00000086347, ENSMUSG00000082487, Meioc, Ccdc43, Eftud2, Dnaaf19, Spata32, Map3k14,
ENSMUSG00000078635, Arhgap27os3, Rprml, Dcaf7, Prkar1a, Abca5, Gm11693, Fdxr, Galk1, Unk, Exoc7, Prpsap1, Gm11729, Afmid, Tk1, Birc5, Cep295nl, Cant1, Eif4a3, Nptx1, ENSMUSG00000093075, Slc38a10, ENSMUSG00000085636, Bahcc1, Fscn2,
Oxld1, Ccdc137, Gps1, Rfng, Ccdc57, Ogfod3, Hexd, Mir7236, Rab10, Kif3c, Fkbp1b, Mfsd2b, ENSMUSG00000112591, Apob, Laptm4a, Matn3, Smc6, Gen1, Ddx1, ENSMUSG00000113285, 4930448C13Rik, Rock2, Slc66a3, Atp6v1c2, Nol10,
ENSMUSG00000114024, Gm48398, Taf1b, Eipr1, Myt1l, Pxdn, Tmem18, Bzw2, Ankmy2, Dgkb, Nrcam, Stxbp6, Prkd1, Scfd1, Coch, Nubpl, Arhgap5, ENSMUSG00000064663, 1700031P21Rik, Snx6, Insm2, Brms1l, ENSMUSG00000089894, Slc25a21, Clec14a,
Trappc6b, Pnn, Gm527, Prpf39, Lrr1, Vcpkmt, Pygl, F730035M05Rik, Timm9, 2700049A03Rik, 4930447C04Rik, Six6, Mnat1, Trmt5, Slc38a6, Gm33929, ENSMUSG00000087700, Snapc1, Syt16, Syne2, Zbtb1, Gm47218, Arg2, Rad51b, Susd6,
Gm47941, S2bpcox16, Synj2bp, Gm17191, ENSMUSG00000091947, Med6, Ttc9, Riox1, Gm26571, Fam161b, Coq6, Bbof1, Pgf, Nek9, ENSMUSG00000113940, Fos, Gm47901, Irf2bpl, Ngb, Tmed8, Samd15, Ism2, Slirp, ENSMUSG00000079036, Gm6190,
Adck1, Gm5655, Gm26839, ENSMUSG00000114113, Ppp4r3a, D130020L05Rik, ENSMUSG00000113134, ENSMUSG00000105998, Ppp4r4, Gsc, ENSMUSG00000114826, Dicer1, Clmn, D430019H16Rik, Papola, Vrk1, Bcl11b, Ppp2r5c, Tnfaip2, Gm266, Gm48286, ENSMUSG00000112991, Zfyve21, Xrcc3, ENSMUSG00000113926,
Aspg, Adss1, ENSMUSG00000097476, Mta1, Tmem121, Ighv5-21, Vipr2, Ptprn2, Cdca7l, Tasor2, Pitrm1, Pfkp, ENSMUSG00000076030, Larp4b, Chrm3, Heatr1, Gng4, Gli3, Mplkip, Sugct, Rala, ENSMUSG00000113528, Zscan12, Zscan26, H2bc22,
H2ac22, ENSMUSG00000106281, Pom121l2, ENSMUSG00000081717, ENSMUSG00000113440, Btn1a1, H1f2, H3c3, ENSMUSG00000106595, H2bc3, H2ac5-ps, ENSMUSG00000106203, Ripor2, Acot13, Tdp2, A330102I10Rik, Irf4, Hus1b, ENSMUSG00000098266, Bphl, Ppp1r3g, ENSMUSG00000114746, Ssr1, Dsp, Gcnt2,
ENSMUSG00000114662, Nedd9, Rnf182, Cd83, Gm23117, Cap2, ENSMUSG00000114752, Ptpdc1, Susd3, Bicd2, Iars1, Sema4d, Sptlc1, Msx2, ENSMUSG00000089341, Cdhr2, Gm16250, Unc5a, Fgfr4, Pfn3, Macroh2a1, Fbxl21, ENSMUSG00000114234, ENSMUSG00000021557, ENSMUSG00000114526,
ENSMUSG00000096212, ENSMUSG00000113626, Zfp808, Gm49359, Zfp934, Zfp1008, Fancc, Ercc6l2, Zfp367, Gm47513, Zfp429, Gm26875, Irx2, Ndufs6, Mrpl36, Trip13, Brd9, Tppp, Gm15912, Slc9a3, Gm46430, Pcsk1, Rhobtb3, Nr2f1, Adgrv1,
Mir9-2, ENSMUSG00000102969, Cox7c, Gm21726, Ssbp2, Tent2, Lhfpl2, Ap3b1, Gm9776, Gm32351, Tbca, Gm48730, Gm48609, Tmem174, H2bl1, Ptcd2, Mrps27, Cartpt, Serf1, ENSMUSG00000097022, Nln, Sgtb, Ppwd1, Cenpk, Shisal2b,
Dimt1, Slc38a9, Mtrex, Dhx29, Cspg4b, Pelo, Isl1, Emb, Gm17509, Hmgcs1, Gm20769, ENSMUSG00000091563, Cfap20dc, 4930455B14Rik, Fezf2, Gm5087, Synpr, ENSMUSG00000114476, Rpl15, Nkiras1, Ube2e1, Nid2, Gng2, Pofut4, Camk2g,
Gm30108, Gm37590, Lrmda, 4930519K11Rik, Anxa11, Dennd6a, Arf4, ENSMUSG00000090861, Asb14, Gm49616, Selenok, Rft1, Gnl3, Eaf1, Mettl6, ENSMUSG00000089241, Ercc6, Fam25a, Gm19129, Cdhr1, Dydc1, Ddhd1, Mir5131, Tmem260, Slc35f4,
Gm37194, Gm26782, Pip4p1, Gm16617, Supt16, ENSMUSG00000097533, Trav7d-3, Trav7-3, Trav7-4, Traj53, Traj54, Prmt5, ENSMUSG00000064742, 4931414P19Rik, Psmb11, Bcl2l2, Gm20521, Zfhx2, Jph4, Pck2, Psme1, Rnf31, Psme2, Mdp1, Parp4
